# GOCC_PROTON_TRANSPORTING_TWO_SECTOR_ATPASE_COMPLEX_PROTON_TRANSPORTING_DOMAIN

Organism: Mus musculus
Source: MSigDB 2026.2.Mm, GO cellular component

proton-transporting two-sector ATPase complex, proton-transporting domain

Members (15):
- Atp5mc1 (ATP synthase membrane subunit c locus 1)
- Atp5mc2 (ATP synthase membrane subunit c locus 2)
- Atp5mc3 (ATP synthase membrane subunit c locus 3)
- Atp6ap2 (ATPase, H+ transporting, lysosomal accessory protein 2)
- Atp6v0a1 (ATPase, H+ transporting, lysosomal V0 subunit A1)
- Atp6v0a2 (ATPase, H+ transporting, lysosomal V0 subunit A2)
- Atp6v0a4 (ATPase, H+ transporting, lysosomal V0 subunit A4)
- Atp6v0b (ATPase, H+ transporting, lysosomal V0 subunit B)
- Atp6v0c (ATPase, H+ transporting, lysosomal V0 subunit C)
- Atp6v0d1 (ATPase, H+ transporting, lysosomal V0 subunit D1)
- Atp6v0d2 (ATPase, H+ transporting, lysosomal V0 subunit D2)
- Atp6v0e (ATPase, H+ transporting, lysosomal V0 subunit E)
- Atp6v0e2 (ATPase, H+ transporting, lysosomal V0 subunit E2)
- Rnasek (ribonuclease, RNase K)
- Tcirg1 (T cell, immune regulator 1, ATPase, H+ transporting, lysosomal V0 protein A3)

Exact source: GO:0033177
